nucleosomal DNA binding
Xenopus laevis, Gene Ontology annotations

Binding to the DNA portion of a nucleosome.

Identifier: GO:0031492
Parent terms: is a chromatin DNA binding; is a nucleosome binding
Aspect: molecular function
Evidence codes: IEA electronic annotation

Genes annotated directly: enables, IEA (6):
hmgn3.S hmgn1.S hmgn1.L hmgn3.L hmgn2.L hmgn2.S
